# lateral loop

Organism: Canis lupus familiaris
Source: Gene Ontology annotations
Aspect: cellular component
Evidence codes: IEA electronic annotation

Non-compact myelin located adjacent to the nodes of Ranvier in a myelin segment. These non-compact regions include cytoplasm from the cell responsible for synthesizing the myelin. Lateral loops are found in the paranodal region adjacent to the nodes of Ranvier, while Schmidt-Lantermann clefts are analogous structures found within the compact myelin internode.

Genes annotated directly (3):
- DLG1 (discs large MAGUK scaffold protein 1): located in, IEA
- PALS1 (protein associated with LIN7 1, MAGUK p55 family member): located in, IEA
- STX4 (syntaxin 4): located in, IEA

Identifier: GO:0043219
Parent terms: is a cellular anatomical structure; part of myelin sheath
